# Retrobulbar optic neuritis (HP:0100654)

Organism: Homo sapiens
Source: Enrichr library Human Phenotype Ontology
Set type: genes associated with a phenotype
Resource: http://www.human-phenotype-ontology.org/

Genes (9):
C4A HLA-B IL10 IL12RB2 IL23R MEFV NOD2 STAT4 TLR4
